Organism: Homo sapiens
Source: ChEA3 tissue library, fibroblast
Content: genes co-expressed with the factor in samples of this tissue

Co-expressed genes (300):
UCN3, OR7E148P, GAD2, KLF15, RP11-350E12.5, RP11-638L3.4, RBBP8P1, AC092638.2, KRTAP4-16, ERLIN2, NTNG2, RP11-329N22.2, FOXI2, GDF7, IFNL3P1, AICDA, LMOD2, STAR, RP5-928E24.4, CRB1, AFF2, KLRK1, HS3ST4, ANKRD34A, TSPAN32,
GAN, AC004019.10, RP1-296G17.3, ADAMTS18, EMCN, TBR1, RIPPLY3, ADPRHL1, PSD4, VWA5B2, PAX2, ADCYAP1R1, ARK2C, AC115115.4, CENPUP2, OR4K5, SLC29A4P1, AC110754.3, RP11-51E20.1, IGKV3OR22-2, DUTP4, CBX1P5, DGAT2, RP11-558F24.2, GOLGA2P6,
IRGC, CST8, AKR1C8, RP5-964H19.2, MEP1AP4, PROCA1, PGLYRP2, DMRTB1, RPL23AP22, MPO, KLF8P1, FAM110D, KYNUP3, BOD1L2, SBK3, RPL6P21, SLC25A5P9, SACK1H, ABHD17AP6, EPO, SLITRK2, ICOS, HDC, FCGR3B, AF165138.7,
PGAM1P11, RP11-959F10.5, LMX1A, RTEL1P1, ZNF705D, CSPG5, RP11-527L4.9, SFTPC, ZNF688, TECTB, SPRR2E, AC140725.8, PRR9, LCE1B, AC006987.6, RP11-69H7.2, NOVA1, SHISA9, MIR9-1HG, RASA4B, RP11-252A24.2, FAM197Y9, ADAM20P1, RP1-131F15.2, ENTPD8,
DLX3, ADRB1, GPT, MOBP, ATP8A2, PCBD2, CCDC78, CD180, IRF4, CHRD, RP11-5A19.5, SLC12A5, RND1, OR8B5P, APOA2, CCDC170, PPP1R9A, RPL37AP1, LDLRAD4, ASGR1, FOXB1, GFRA3, RPL29P2, MAS1, PPIAL4G,
TRMT9B, RPS6P21, CTD-2062F14.2, PHACTR3, JAKMIP2, KB-1980E6.2, PCYT1B, TEX2, IL10RA, RAB26, NUTM2G, TMEM238, CACNG3, ICA1, POM121L9P, CXXC4, ACTG1P16, MTND5P28, TMPRSS11B, AC013470.8, FAM180B, GOLGA8S, CHRNA4, AC008686.1, SHISA6,
NDRG2, ETV3, DNAJB5P1, MSX1, ERBB4, RP11-766F14.2, SKIDA1, GRIA4, DLG2, DLX5, RP1-142F18.2, AFMID, DUSP8P2, ENPP7, RP11-159K7.1, RP11-290L1.6, PROP1, OR4G11P, RP5-837O21.2, OR52E3P, LLNLF-136C3.1, REXO1L8P, SLC25A6P1, MTND4P20, GSTA10P,
ACTR3BP6, PLEKHG7, IL13, GAPDHP52, AC019178.3, VN1R87P, GPR45, RP11-1223D19.5, KDM3B, RP11-191L9.5, FGFBP2, AC008694.3, LHFPL3, KLK12, THAP12P6, HNF1B, AC004386.4, R3HDM2P2, DUX4L9, RFX6, XIRP2, SPATA31D1, POU4F2, AC060834.2, TMEM252,
PRAMEF33, TNRC18P3, RS1, HS3ST3B1, RP1, SPINK13, TGM6, DOK2, ABC7-42418200C9.1, PAK5, TRAF6P1, ZNF285, AGBL2, MNX1, NPM2, RP11-417L14.1, NLRP4, SLC22A7, IQCN, CCDC179, LILRA5, CLEC6A, SCLY, TCEANC, FIGNL2,
RP11-333A23.2, ONECUT2, ANKRD20A7P, AC074141.3, KCNJ16, DPPA5, PROSER3, UBE3D, CARMIL3, TMEM41A, U40455.1, MED15P6, PAX6, KLHDC7B, MEIOSIN, CICP27, RP11-333E13.4, SSX5, OR7E37P, FUT2, HAO2, GABRA3, FAM197Y8, NOVA2, SRRM3,
AC002429.5, CDHR2, GIMAP4, PXYLP1, SLC16A11, AP1S3, RIMS3, RP11-12A20.7, NRBF2P4, NF1P7, GSTO2, SLC16A10, TLCD2, HMCN2, SYT12, SLC6A10P, PNCK, CDK4P1, NRG2, PEAK3, NPFFR1, C1orf87, DUSP8P1, FAM181B, CLDN3,
DCAKD, PPIE, CTU1, CLEC12B, UCP3, DAPK2, FAM174B, NR1H4, SH2B2, C17orf107, FIS1, TUBAL3, RBMY2FP, LRRC63, AQR, PRR29, TMEM163, ZSWIM5, CORIN, CCL16, ALG14, BCL10, AC083899.1, VSIG8, GABRA1

Transcription factor: MAFA (MAF bZIP transcription factor A)
